Organism: Homo sapiens
Source: Harmonizome dataset Reactome Pathways 2024
Set type: pathway
Association: protein-pathway associations from curated pathways
Measurement: association by literature curation

Genes (7):
CSF2RA CSF2RB SFTPA1 SFTPA2 SFTPB SFTPC SFTPD

Gene set: Defective CSF2RA causes SMDP4
Link: https://reactome.org/PathwayBrowser/#/R-HSA-5688890
